Transcription factor: CENPT (centromere protein T)
Species: Homo sapiens
Database: ChEA3 tissue library, prostate
Content: genes co-expressed with the factor in samples of this tissue

Co-expressed genes (300):
TAF1C RNF31 PCED1A RFNG YJU2B RHOT2 TEPSIN LMF2 NPEPL1 QTRT1 PABPN1 UCKL1 TOP3B SCRN2 TYK2 CD151 ARFGAP1 CC2D1A RAB11B RHBDF1 PTOV1 TMEM94 TMEM259 ZFYVE19 CHKB
CDK5RAP3 ANKRD13D RXRB TAFAZZIN PPP2R3B RING1 PRKCSH CXXC1 HGS SDR39U1 VPS28 ENGASE GPR108 CLCN7 NAT9 INPPL1 DTX3 FHIP2B ATG4B LPIN3 IRF3 LZTR1 HDAC10 DDX11 AKAP17A
PLD2 SRRT SH2B1 SPSB3 ENTPD6 GGA3 ZNF76 CDK10 PNKP TMUB2 LIME1 ZMIZ2 PRR14 ATF6B E4F1 HDAC7 BMP1 OSBPL7 RBCK1 TBC1D17 RECQL5 USF2 TCIRG1 VPS16 CPSF1
ANAPC2 DXO FBF1 TLE2 SLC39A13 NR1H2 SELENOO MAP2K7 LRP10 RANBP3 FAM156B PFKL MAN2B1 CTSZ SIRT7 TMC4 PIGQ EDC4 GAA MCRIP1 CHKB-CPT1B TLE5 EML3 ARHGEF1 DUS1L
FZR1 CNOT3 TUBG2 ULK3 APBB3 MAN2C1 ANO8 SKIC2 ZNF384 PSME2 ACADVL EPS8L2 STXBP2 AKAP8L XYLT2 STARD3 MAPK3 SLC26A6 ZNF335 RHPN1 SLC35H1 XAB2 ATP13A1 AP1G2 FLYWCH1
GTPBP6 PLD3 EXOC3 USP20 SAP30BP ZFTRAF1 NOXA1 MOGS MIGA2 CDK9 OTUD5 TELO2 POFUT2 FAM193B EHMT2 DVL3 SUPT5H ARFGAP2 ZSWIM8 ZNF784 CUEDC1 ACBD4 CHMP1A PIP4P1 ARAP1
SHARPIN CHMP4B NUCB1 ZNF358 CIB1 NFATC4 OGFR INAFM1 CLASRP TCF25 YIPF2 TM9SF4 ZMYM3 SSH3 CST3 ABR ZNF579 RTL8C MICALL2 PABPC1L IDH3G DHX34 GBA2 LAMA5 EIF3G
LZTS2 CDIPT SHFL SAMD10 MINK1 ACSF2 LAMP1 WDR83OS IKBKG LGALS3BP CYB5R3 INPP5E FLOT2 CTB-50L17.10 AAAS BRD9 MUS81 TUBGCP2 PPT2 BAP1 TESK1 ATXN7L3 PRPF40B CDC37 PGAP3
RRAS ARSA MED25 LIMD2 SYNGR1 LAMB2 KLC2 COG1 FAAP100 FASTK SBF1 SUGP1 TSC2 PTPN6 SLC26A11 DENND6B SIPA1 BRAT1 UNK SMARCD3 GNAI2 NXF1 URAHP STRN4 CPNE1
CAMTA2 TECR GLI4 DNAJC4 ZNF276 GPS1 DGKZ DDR1 ULK1 HCFC1R1 CCS UBA52 FCGRT PHF1 MTA1 DDX56 ANO9 NHERF2 U2AF2 PPP6R1 MGAT1 RALY VARS2 ALOX5AP RSAD1
EPHB4 MEN1 CASKIN2 SIGIRR CLK2 DLG4 LOXL1 DHPS TJAP1 TAPBPL ABCA7 PCIF1 DEF8 ERGIC3 TCEA2 KMT5C CPT1B ARHGAP27 CAPN1 TAOK2 PARP3 RABL6 CSNK1E AP3D1 PGAP6
SETD1A LIN37 MTHFSD PILRB ZNF444 RP4-583P15.15 CCHCR1 PACS2 FBXW5 ACIN1 CEP164 OTUB1 DPH7 TRADD SPOUT1 REXO1 RASSF7 MATCAP1 SIN3B LRRC14 SLC4A3 SLC38A10 RPS28 CSNK1D MOB2
